Organism: Dictyostelium discoideum
Source: Gene Ontology annotations
Aspect: molecular function
Evidence codes: IBA biological aspect of ancestor; IDA direct assay; IEA electronic annotation; TAS traceable author statement

Genes annotated directly (5):
- DDB_G0272000 (hypothetical protein): enables, IBA
- phg1a (TM9 protein A): enables, TAS PMID:15261655
- phg1b (TM9 protein B): enables, TAS PMID:15261655
- phg1c (TM9 protein C): enables, TAS PMID:15261655
- tgrB1 (IPT/TIG domain-containing protein): enables, IDA (has input tgrC1; part of socially cooperative development) PMID:29038229

Genes annotated directly: enables, IEA (22):
- carA-1 (G-protein-coupled receptor)
- carA-2 (G-protein-coupled receptor)
- carB (G-protein-coupled receptor)
- carC (G-protein-coupled receptor)
- carD (G-protein-coupled receptor)
- crlA (G-protein-coupled receptor family protein)
- crlB (G-protein-coupled receptor family protein)
- crlC (G-protein-coupled receptor family protein)
- crlE (G-protein-coupled receptor family protein)
- crlF (G-protein-coupled receptor family protein)
- crlG (G-protein-coupled receptor family protein)
- fscA (G-protein-coupled receptor family protein)
- fscD (G-protein-coupled receptor family protein)
- fslB (G-protein-coupled receptor family protein)
- fslC (G-protein-coupled receptor family protein)
- fslG (G-protein-coupled receptor family protein)
- fslH (G-protein-coupled receptor family protein)
- fslJ-1 (G-protein-coupled receptor family protein)
- fslJ-2 (G-protein-coupled receptor family protein)
- fslL (G-protein-coupled receptor family protein)
- lrlA (G-protein-coupled receptor family protein)
- rpkA (G-protein-coupled receptor family protein)

Further genes annotated to more specific terms (27):
acgA, crlD, DDB_G0269620, DDB_G0277895, DDB_G0278163, DDB_G0285463, DDB_G0287015, dhkA, fslF, gpaH, grlA, grlB, grlC, grlD, grlE, grlF, grlG, grlH, grlJ, grlK, grlL, grlM, grlN, grlO, grlP,
grlQ, grlR

GO term: transmembrane signaling receptor activity
Combining with an extracellular or intracellular signal and transmitting the signal from one side of the membrane to the other to initiate a change in cell activity or state as part of signal transduction.
Identifier: GO:0004888
Synonyms: transmembrane signalling receptor activity
Parent terms: is a signaling receptor activity
Child terms with annotated genes: G protein-coupled receptor activity (37); osmosensor activity (1); glutamate receptor activity (1); nucleotide receptor activity (8); GABA receptor activity (6); transmembrane receptor protein kinase activity (2)
